dlx1
Homo sapiens, Harmonizome dataset GeneRIF Biological Term Annotations

distal-less homeobox 1. This gene encodes a member of a homeobox transcription factor gene family similiar to the Drosophila distal-less gene. The encoded protein is localized to the nucleus where it may function as a transcriptional regulator of signals from multiple TGF-{beta} superfamily members. The encoded protein may play a role in the control of craniofacial patterning and the differentiation and survival of inhibitory neurons in the forebrain. This gene is located in a tail-to-tail configuration with another member of the family on the long arm of chromosome 2. Alternatively spliced transcript variants encoding different isoforms have been described. [provided by RefSeq, Jul 2008] (NCBI Entrez Gene Database, 1745)

Set type: biological term
Association: gene-biological term associations from literature-supported statements describing functions of genes
Measurement: association by literature curation

Genes (4):
DLX1, DLX2, INHBA, SMAD4
